Organism: Homo sapiens
Source: miEAA, NPInter mature

microRNAs (4):
- hsa-miR-4306
- hsa-miR-4644
- hsa-miR-185-3p
- hsa-miR-744-3p

microRNA set: NONHSAG025495
